Organism: Homo sapiens
Source: Human Phenotype Ontology gene annotations

Genes with this phenotype in their diseases (81):
- ABCC9 (ATP binding cassette subfamily C member 9): Familial isolated dilated cardiomyopathy (ORPHA:154, occasional)
- ACTB (actin beta): Becker nevus syndrome (ORPHA:64755, very frequent)
- ACTC1 (actin alpha cardiac muscle 1): Familial isolated dilated cardiomyopathy (ORPHA:154, occasional)
- ACTN2 (actinin alpha 2): Familial isolated dilated cardiomyopathy (ORPHA:154, occasional)
- ADAR (adenosine deaminase RNA specific): Aicardi-Goutières syndrome (ORPHA:51, very rare)
- ANKRD1 (ankyrin repeat domain 1): Familial isolated dilated cardiomyopathy (ORPHA:154, occasional)
- BAG3 (BAG cochaperone 3): Familial isolated dilated cardiomyopathy (ORPHA:154, occasional)
- BAG5 (BAG cochaperone 5): Familial isolated dilated cardiomyopathy (ORPHA:154, occasional)
- BANF1 (barrier to autointegration nuclear assembly factor 1): Nestor-Guillermo progeria syndrome (OMIM:614008, 3/4)
- CAP2 (cyclase associated actin cytoskeleton regulatory protein 2): Familial isolated dilated cardiomyopathy (ORPHA:154, occasional)
- CLMP (CXADR like cell adhesion molecule): Congenital short bowel syndrome (ORPHA:2301, frequent)
- COL3A1 (collagen type III alpha 1 chain): Acrogeria (ORPHA:2500, very frequent)
- CRYAB (crystallin alpha B): Familial isolated dilated cardiomyopathy (ORPHA:154, occasional)
- CSRP3 (cysteine and glycine rich protein 3): Familial isolated dilated cardiomyopathy (ORPHA:154, occasional)
- DES (desmin): Familial isolated dilated cardiomyopathy (ORPHA:154, occasional)
- DMD (dystrophin): Familial isolated dilated cardiomyopathy (ORPHA:154, occasional)
- DOLK (dolichol kinase): Familial isolated dilated cardiomyopathy (ORPHA:154, occasional)
- DSG2 (desmoglein 2): Familial isolated dilated cardiomyopathy (ORPHA:154, occasional)
- DSP (desmoplakin): Familial isolated dilated cardiomyopathy (ORPHA:154, occasional)
- FBN1 (fibrillin 1): Stiff skin syndrome (ORPHA:2833, occasional); Neonatal Marfan syndrome (ORPHA:284979, very frequent); progeroid and marfanoid aspect-lipodystrophy syndrome (OMIM:616914, 1/1)
- FHL2 (four and a half LIM domains 2): Familial isolated dilated cardiomyopathy (ORPHA:154, occasional)
- FKTN (fukutin): Familial isolated dilated cardiomyopathy (ORPHA:154, occasional)
- FLNA (filamin A): Congenital short bowel syndrome (ORPHA:2301, frequent)
- FLNC (filamin C): Familial isolated dilated cardiomyopathy (ORPHA:154, occasional)
- FUCA1 (alpha-L-fucosidase 1): Fucosidosis (ORPHA:349, very frequent)
- GATAD1 (GATA zinc finger domain containing 1): Familial isolated dilated cardiomyopathy (ORPHA:154, occasional)
- GET3 (guided entry of tail-anchored proteins factor 3, ATPase): Familial isolated dilated cardiomyopathy (ORPHA:154, occasional)
- HAND2 (heart and neural crest derivatives expressed 2): Familial isolated dilated cardiomyopathy (ORPHA:154, occasional)
- IFIH1 (interferon induced with helicase C domain 1): Aicardi-Goutières syndrome (ORPHA:51, very rare)
- JPH2 (junctophilin 2): Familial isolated dilated cardiomyopathy (ORPHA:154, occasional)
- LAMA4 (laminin subunit alpha 4): Familial isolated dilated cardiomyopathy (ORPHA:154, occasional)
- LDB3 (LIM domain binding 3): Familial isolated dilated cardiomyopathy (ORPHA:154, occasional)
- LMNA (lamin A/C): Autosomal semi-dominant severe lipodystrophic laminopathy (ORPHA:280365, very frequent); Familial isolated dilated cardiomyopathy (ORPHA:154, occasional); Familial partial lipodystrophy, Köbberling type (ORPHA:79084, very frequent); 3 more
- LMNB2 (lamin B2): Acquired partial lipodystrophy (ORPHA:79087, very frequent)
- LMOD2 (leiomodin 2): Familial isolated dilated cardiomyopathy (ORPHA:154, occasional)
- LSM11 (LSM11, U7 small nuclear RNA associated): Aicardi-Goutières syndrome (ORPHA:51, very rare)
- MYBPC3 (myosin binding protein C3): Familial isolated dilated cardiomyopathy (ORPHA:154, occasional)
- MYH6 (myosin heavy chain 6): Familial isolated dilated cardiomyopathy (ORPHA:154, occasional)
- MYH7 (myosin heavy chain 7): Familial isolated dilated cardiomyopathy (ORPHA:154, occasional)
- MYPN (myopalladin): Familial isolated dilated cardiomyopathy (ORPHA:154, occasional)
- NEXN (nexilin F-actin binding protein): Familial isolated dilated cardiomyopathy (ORPHA:154, occasional)
- NRAP (nebulin related anchoring protein): Familial isolated dilated cardiomyopathy (ORPHA:154, occasional)
- PDGFRB (platelet derived growth factor receptor beta): acroosteolysis-keloid-like lesions-premature aging syndrome (OMIM:601812)
- PIK3CA (phosphatidylinositol-4,5-bisphosphate 3-kinase catalytic subunit alpha): Hemihyperplasia-multiple lipomatosis syndrome (ORPHA:276280, occasional); Segmental progressive overgrowth syndrome with fibroadipose hyperplasia (ORPHA:314662, frequent)
- PIK3R1 (phosphoinositide-3-kinase regulatory subunit 1): SHORT syndrome (OMIM:269880)
- PLAAT3 (phospholipase A and acyltransferase 3): lipodystrophy, familial partial, type 9 (OMIM:620683, 6/7)
- PLIN1 (perilipin 1): PLIN1-related familial partial lipodystrophy (OMIM:613877, 3/3); PLIN1-related familial partial lipodystrophy (ORPHA:280356, obligate)
- PLN (phospholamban): Familial isolated dilated cardiomyopathy (ORPHA:154, occasional)
- POLR3A (RNA polymerase III subunit A): Wiedemann-Rautenstrauch syndrome (OMIM:264090); Wiedemann-Rautenstrauch syndrome (ORPHA:3455, very frequent)
- PPARG (peroxisome proliferator activated receptor gamma): PPARG-related familial partial lipodystrophy (ORPHA:79083, obligate)
- PPCS (phosphopantothenoylcysteine synthetase): Familial isolated dilated cardiomyopathy (ORPHA:154, occasional)
- PRDM16 (PR/SET domain 16): Familial isolated dilated cardiomyopathy (ORPHA:154, occasional)
- PSEN1 (presenilin 1): Familial isolated dilated cardiomyopathy (ORPHA:154, occasional)
- PSEN2 (presenilin 2): Familial isolated dilated cardiomyopathy (ORPHA:154, occasional)
- RAF1 (Raf-1 proto-oncogene, serine/threonine kinase): Familial isolated dilated cardiomyopathy (ORPHA:154, occasional)
- RBM20 (RNA binding motif protein 20): Familial isolated dilated cardiomyopathy (ORPHA:154, occasional)
- RBM28 (RNA binding motif protein 28): ANE syndrome (ORPHA:157954, frequent)
- RNASEH2A (ribonuclease H2 subunit A): Aicardi-Goutières syndrome (ORPHA:51, very rare)
- RNASEH2B (ribonuclease H2 subunit B): Aicardi-Goutières syndrome (ORPHA:51, very rare)
- RNASEH2C (ribonuclease H2 subunit C): Aicardi-Goutières syndrome (ORPHA:51, very rare)
- RNU7-1 (RNA, U7 small nuclear 1): Aicardi-Goutières syndrome (ORPHA:51, very rare)
- RPL3L (ribosomal protein L3 like): Familial isolated dilated cardiomyopathy (ORPHA:154, occasional)
- SAMHD1 (SAM and HD domain containing deoxynucleoside triphosphate triphosphohydrolase 1): Aicardi-Goutières syndrome (ORPHA:51, very rare)
- SCN5A (sodium voltage-gated channel alpha subunit 5): Familial isolated dilated cardiomyopathy (ORPHA:154, occasional)
- SDHA (succinate dehydrogenase complex flavoprotein subunit A): Familial isolated dilated cardiomyopathy (ORPHA:154, occasional)
- SGCD (sarcoglycan delta): Familial isolated dilated cardiomyopathy (ORPHA:154, occasional)
- SLC25A24 (solute carrier family 25 member 24): Progeroid syndrome, Petty type (ORPHA:2963, very frequent)
- TAF1A (TATA-box binding protein associated factor, RNA polymerase I subunit A): Familial isolated dilated cardiomyopathy (ORPHA:154, occasional)
- TAFAZZIN (tafazzin, phospholipid-lysophospholipid transacylase): Familial isolated dilated cardiomyopathy (ORPHA:154, occasional)
- TCAP (titin-cap): Familial isolated dilated cardiomyopathy (ORPHA:154, occasional)
- TMPO (thymopoietin): Familial isolated dilated cardiomyopathy (ORPHA:154, occasional)
- TNNC1 (troponin C1, slow skeletal and cardiac type): Familial isolated dilated cardiomyopathy (ORPHA:154, occasional)
- TNNI3 (troponin I3, cardiac type): Familial isolated dilated cardiomyopathy (ORPHA:154, occasional)
- TNNT2 (troponin T2, cardiac type): Familial isolated dilated cardiomyopathy (ORPHA:154, occasional)
- TPM1 (tropomyosin 1): Familial isolated dilated cardiomyopathy (ORPHA:154, occasional)
- TREX1 (three prime repair exonuclease 1): Aicardi-Goutières syndrome (ORPHA:51, very rare)
- TTN (titin): Familial isolated dilated cardiomyopathy (ORPHA:154, occasional)
- TXNRD2 (thioredoxin reductase 2): Familial isolated dilated cardiomyopathy (ORPHA:154, occasional)
- VCL (vinculin): Familial isolated dilated cardiomyopathy (ORPHA:154, occasional)
- VEZF1 (vascular endothelial zinc finger 1): Familial isolated dilated cardiomyopathy (ORPHA:154, occasional)
- WRN (WRN RecQ like helicase): Werner syndrome (ORPHA:902, very frequent)

Phenotype: Lipoatrophy
Localized loss of fat tissue.
Identifier: HP:0100578
Synonyms: Atrophy of fat; Loss of fat tissue in localised area; Loss of fat tissue in localized area
Parent terms: is a Lipodystrophy
